PMC4686761-ncomms10068-s3.xlsx-S2E-MSC Up specific-Supplementary Data 2E - Expression Of Up-Regulated Genes 2 Fold Change Specifically In MSC PTEN- - Vs MSC PTEN
Homo sapiens, Enrichr library Rummagene signatures

Study: PMC4686761
Set type: gene sets mined from supplementary tables of open-access papers
Resource: https://rummagene.com/

Labelled up (1047):
A2M, ABAT, ABCD3, ABL2, ABLIM1, ABTB2, ABTB3, ACAT2, ACER2, ACHE, ACLY, ACOT7, ACTN1, ACTN4, ACTR1A, ACYP2, ADAM19, ADAMTS1, ADAMTS12, ADAMTS5, ADAMTSL1, ADAMTSL5, ADGRB1, ADGRF1, ADI1,
ADIPOR1, ADRA2C, ADRB2, ADTRP, AIG1, AK4, AK4P3, AK5, AKIRIN1, AKR1C1, AKR1C2, AKR1C3, AKR1C4, ALAD, ALDOA, ALKBH6, ALS2CL, AMIGO1, AMPD3, ANGPT1, ANGPTL4, ANK1, ANKH, ANKRD34A, ANKRD37,
ANKRD54, ANO4, ANTXR1, ANXA6, AOPEP, AOX1, AP1S1, AP1S3, APBA1, APLP1, APMAP, ARF4, ARHGAP22, ARHGAP31, ARHGDIG, ARHGEF37, ARHGEF4, ARL15, ARMH4, ARRB1, ARRDC4, ARSK, ATG4A, ATOSA, ATOSB,
ATP10A, ATP10D, ATP13A2, ATP1A1, ATP2B4, ATP5IF1, ATP5MC1, ATP6AP1, ATP6V0A1, ATP6V0B, ATP6V0E1, ATP6V1A, ATP6V1D, ATP6V1E1, ATP7B, B4GALNT1, BAIAP2L1, BCAP31, BCAR3, BCL2L1, BHLHE40, BLCAP, BLZF1, BMP4, BNIP3,
BOLA3, BPGM, BSCL2, BTD, BTG2, C2CD3, CA12, CADM1, CALD1, CALHM5, CALR, CALU, CAP1, CCDC107, CCDC167, CCDC184, CCDC68, CCDC81, CCDC9B, CCND1, CCND2, CCND3, CCNQ, CD151, CD276,
CD40, CD44, CD46, CD59, CD81, CD9, CDC50A, CDCP1, CDH10, CDIP1, CDK18, CDK5, CDKN2A, CDKN2B, CDR2L, CEACAM1, CEACAM21, CEACAM5, CEACAM6, CEACAM7, CELSR1, CELSR3, CEMIP2, CERCAM, CFAP251,
CFAP70, CGREF1, CHCHD7, CHPF, CHPF2, CHRNA1, CHST11, CHST2, CHST7, CIART, CIB1, CKB, CLCA2, CLEC11A, CLEC1B, CLN5, CLN8, CLP1, CLPTM1, CLPTM1L, CLSTN3, CLTB, CMKLR2, CNIH2, CNIH3,
CNN3, CNNM1, COBLL1, COG6, COL11A1, COMMD8, COMMD9, COMP, COPB2, COQ10B, CORO2A, CORO6, COX14, COX17, CPEB1, CPEB4, CPPED1, CPZ, CRACR2B, CREB3, CREG1, CRELD2, CRLF1, CRYAB, CSMD2,
CSRNP1, CSRP2, CTPS1, CTR9, CTSB, CTSD, CTSZ, CX3CL1, CXADR, CYB561, CYB561D2, CYB5R1, CYB5R3, CYBA, CYP26B1, CYP2U1, DAAM1, DAAM2, DAB2, DAG1, DAGLB, DAP, DAPK1, DAPK3, DBNDD1,
DCBLD2, DCUN1D3, DDA1, DEGS1, DENND10, DENND10P1, DEPP1, DGCR6, DGCR6L, DGKA, DHCR24, DHCR7, DKK1, DKK3, DLK1, DLX5, DMD, DNAI3, DNAJB1, DNAJB11, DNAJB4, DNAJB9, DNAJC25, DNAJC25-GNG10, DNAJC6,
DNASE1L1, DPCD, DPH3, DPH3P1, DPM3, DPP4, DRP2, DSC3, DSG2, DSP, DTX4, DUSP1, DUSP10, DUSP23, DUSP3, DUSP5, DYNLT3, DYSF, ECE2, EDEM2, EDIL3, EDN1, EFEMP1, EFHD1, EGF,
EHBP1, EHD1, EHD3, EIF2AK3, EIF2AK4, ELFN1, ELMO1, EMC1, EMC3, EMC6, EMC7, ENC1, ENDOD1, ENPP1, EPDR1, EPGN, EPHA4, EPHX1, EPOP, ETHE1, EVA1A, EXTL1, EZR, F11R, F3,
FAM162A, FAM177A1, FAM3C, FANK1, FAS, FASTKD5, FAT1, FBLN5, FBXL16, FBXL18, FBXL2, FBXO2, FBXO3, FBXO9, FDFT1, FDPS, FGF1, FGF11, FHL2, FIBCD1, FICD, FITM2, FKBP14, FKBP1A, FKBP1C,
FLRT2, FLRT3, FLT1, FMN1, FNDC4, FNIP2, FOS, FOSB, FOXL2, FSTL3, FUCA1, G0S2, GABARAPL2, GABRA5, GABRB3, GADD45B, GALNT10, GALNT11, GALNT14, GALNT15, GALNT18, GALNT5, GALNT6, GAMT, GAP43,
GAS2L1, GAS6, GATA3, GBA1, GBE1, GCNT2, GDF11, GDNF, GDPD5, GFOD1, GGH, GHR, GIPC1, GJB2, GLA, GLB1, GLIS3, GLRX, GLS, GM2A, GNA14, GNAI2, GNPTG, GPC1, GPC4,
GPER1, GPNMB, GPR155, GPR68, GPX3, GRAMD1B, GRAMD2B, GRIA1, GRIA3, GRIK2, GRIN3B, GUK1, GYS1, H1-2, H2AC4, H2AC8, H2BC11, H2BC13, H2BC5, HACD1, HACD2, HACL1, HAGH, HAPLN1, HAS3,
HCN2, HEATR5A, HEG1, HEXB, HHAT, HIVEP3, HK1, HK2, HM13, HMCN1, HOXB2, HOXB3, HOXB4, HOXB5, HOXB6, HOXB7, HPCAL1, HS3ST1, HSP90AA1, HSP90AA4P, HSPA12A, HSPB1, HSPB3, HSPG2, HTATIP2,
HYAL3, ICMT, ID3, IDS, IFFO2, IFI30, IFITM10, IGF2, IGFBP5, IGFBP7, IGIP, IKBIP, IKZF2, IL18, IL1RAP, IL20RB, IL7R, ILDR2, IMP3, INA, INKA2, INPP5D, IPO13, IQCJ-SCHIP1, ITGA1,
ITGA6, ITGB3, ITGB5, ITGB6, IZUMO4, JAG2, JPT1, JUP, KALRN, KATNAL1, KAZN, KCNAB2, KCNC4, KCNIP3, KCNJ2, KCNK1, KCNK3, KCNMB4, KCNN4, KCTD1, KCTD4, KDELR2, KDELR3, KIAA0319L, KIAA1191,
KISS1, KIT, KLF6, KLHL3, KRT18, KRT19, KRT33A, KRT7, KRT8, KRT80, KRTAP1-1, KRTAP1-3, KRTAP1-4, KRTAP1-5, KYAT1, L1CAM, LACTB, LAMC2, LARGE1, LBH, LDHA, LDLR, LFNG, LGMN, LIMK2,
LIN7B, LIPH, LMNTD2, LMO7, LNPEP, LNPK, LPCAT2, LRATD2, LRP12, LRPAP1, LRRC1, LRRC15, LRRC3, LRRC32, LRRC45, LRRC59, LRRC8A, LRRN1, LTBP2, LYPD6B, MACF1, MACIR, MAGI1, MAN1B1, MAN1C1,
MANF, MAP1A, MAP2, MAP2K3, MAP3K7CL, MAP6, MAP6D1, MAPK8IP2, MARCHF2, MARCHF3, MARCHF4, MBOAT7, MCAM, MCFD2, MCOLN1, MDGA1, MELTF, MET, MFAP3L, MFAP5, MFGE8, MFSD1, MFSD2A, MGAT5, MGP,
MIEF2, MINDY4, MITF, MLEC, MLLT11, MMP15, MMP24, MNMIP1, MOK, MPC2, MPP2, MPV17L2, MPZL3, MRAS, MREG, MROH1, MRPL17, MRPS6, MT1X, MT2A, MTLN, MXD4, MYCBP, MYDGF, MYL6,
MYO1D, MYO1E, MYORG, MYPN, NABP1, NACC2, NAP1L2, NAP1L3, NAP1L5, NCAM1, NCF2, NCLN, NDFIP2, NDRG1, NDRG3, NDST1, NDUFA2, NDUFAF8, NDUFB3, NDUFS5, NEDD4L, NEDD9, NEFL, NEK7, NES,
NEXN, NF2, NFASC, NID2, NIPAL3, NKX3-2, NLGN4X, NLGN4Y, NMNAT2, NNMT, NOG, NOMO1, NOMO2, NOMO3, NOTCH3, NOVA2, NPAS1, NPC2, NPTXR, NR4A1, NR4A2, NRCAM, NRG1, NRK, NSDHL,
NSF, NSG1, NT5DC3, NTNG1, NTNG2, NUAK1, NUDT16L1, OAT, OCIAD2, ODAPH, OLFM1, OLR1, OPN3, ORMDL2, ORMDL3, OSBPL10, OSGIN1, OSR1, OSTF1, OSTM1, OXTR, P2RX6, P4HA1, P4HA2, P4HB,
PAFAH2, PALM2AKAP2, PALMD, PALS1, PAM, PAPSS2, PCDH1, PCDH10, PCDHA10, PCDHA11, PCDHAC2, PCDHGC5, PCMT1, PCOLCE2, PCSK7, PCYOX1, PCYT1A, PDCD1LG2, PDE1C, PDIA5, PDK1, PDK2, PDLIM1, PDXP, PEA15,
PERP, PFKFB3, PFKFB4, PGAM1, PGAM4, PGK1, PGM2L1, PGM3, PGP, PIGS, PIGZ, PIK3IP1, PIK3R3, PIM2, PINK1, PITX2, PKM, PKNOX1, PKP2, PKP3, PLA2G12A, PLA2G15, PLA2G7, PLA2R1, PLAUR,
PLCB4, PLCE1, PLEKHB1, PLIN3, PLOD1, PLOD2, PLPP1, PLPP4, PLPPR2, PLPPR3, PLXDC2, PLXNA3, PLXNA4, PLXNB1, PLXNB3, PMEPA1, PMPCA, PNP, PNPLA3, PODXL, POFUT2, POGLUT1, POGLUT2, POLH, POLR2L,
POLR3K, PON2, POP5, PORCN, PPFIA4, PPIC, PPME1, PPP1R3C, PPP2R5B, PRADC1, PRAG1, PRDX1, PRDX4, PRKCH, PRKCZ, PRNP, PROSER2, PRPS1, PRR5L, PRR7, PSG1, PSG3, PSG4, PSG6, PSG7,
PSG8, PSG9, PSMD2, PSTPIP2, PTCHD4, PTH1R, PTHLH, PTPN1, PTPRB, PTPRU, PTRH2, PTS, PVR, PYCR3, QPCTL, RAB11FIP1, RAB11FIP5, RAB26, RAB3A, RAB3B, RAB40A, RAB40AL, RAB40B, RAB6B, RABIF,
RAD18, RAMP1, RANBP3L, RAP1GAP, RAPH1, RARRES2, RASD1, RASSF7, RBM24, RCAN1, RCAN2, RCN3, RECK, REEP2, REEP3, REEP6, RETSAT, REXO2, RFPL1, RFPL2, RFPL3, RFPL4A, RFPL4AL1, RGCC, RGS3,
RHOC, RHOD, RMDN3, RNF128, RNF141, RNF150, ROR1, RPN1, RPS27L, RRBP1, RRM2B, RSPH3, RSU1, RUNX1, SACK1H, SARAF, SBDS, SCFD2, SCN1B, SCUBE3, SDF2, SDF2L1, SDF4, SDK2, SEC11C,
SEC14L1, SEC23B, SEC61A1, SELENOW, SELPLG, SEMA7A, SERINC2, SERPINA1, SERPINA9, SERPINB7, SERPINE1, SERPINE2, SERPINI1, SERTAD4, SESN3, SFRP2, SGK1, SGMS2, SH3BP5L, SH3RF2, SHANK1, SHROOM2, SHROOM3, SIL1, SIPA1L1,
SLAMF7, SLC12A8, SLC16A2, SLC16A3, SLC17A5, SLC1A1, SLC20A1, SLC22A15, SLC22A17, SLC25A10, SLC25A20, SLC25A30, SLC25A42, SLC25A44, SLC26A2, SLC2A1, SLC2A12, SLC31A2, SLC33A2, SLC35B2, SLC35E1, SLC35F3, SLC38A5, SLC43A2, SLC46A3,
SLC5A3, SLC6A6, SLC8A1, SLC9A7, SLFN12, SLFN12L, SLIT3, SLITRK6, SMIM3, SMPD1, SMTN, SMURF2, SMYD3, SNAPIN, SNRPA1, SOD1, SORT1, SOX9, SP140, SP140L, SPOCK1, SPOCK2, SPP1, SPR, SPRED3,
SPRN, SPRY2, SPRY4, SPRYD3, SRPRB, SRPX, SRPX2, SSH2, ST3GAL5, STAT3, STC1, STK38, STX12, STXBP6, SUGCT, SURF2, SURF4, SYNM, SYT16, SYTL3, SYTL4, SYTL5, TACC1, TAF13, TARS3,
TBC1D2, TBC1D4, TBC1D8B, TBXA2R, TBXAS1, TCAF2, TCAF2C, TCTA, TCTN3, TENM2, TEX2, TGFA, TGFBR2, TGOLN2, THUMPD2, THY1, TIGAR, TIMM17A, TIMP1, TIMP3, TLL2, TLR4, TM2D2, TM4SF1, TM7SF3,
TMC7, TMCC2, TMED3, TMED7, TMED7-TICAM2, TMED9, TMEM102, TMEM107, TMEM120A, TMEM14A, TMEM151A, TMEM160, TMEM171, TMEM175, TMEM178B, TMEM184B, TMEM208, TMEM255B, TMEM38A, TMEM40, TMEM45A, TMEM59, TMEM63B, TMEM92, TMOD2,
TMTC1, TNFAIP1, TNFRSF10A, TNFRSF10B, TNFRSF10C, TNFRSF10D, TNFRSF21, TOB1, TOM1L2, TOR1B, TPRG1L, TPST2, TRIM55, TRIM58, TRNP1, TSEN34, TSLIG3A, TSPAN10, TSPAN11, TSPAN13, TSPAN4, TSPYL1, TSPYL6, TSR2, TTC1,
TTLL7, TUBA4A, TUBB2A, TUBB3, TUFT1, TUSC2, TXNDC17, TXNIP, UBASH3B, UBL5, UCHL3, UFD1, ULBP1, ULBP2, ULBP3, ULK4, UQCC5, UQCR10, VAMP1, VAT1L, VAV3, VKORC1, VSNL1, WDR37, WDR44,
WDR54, WFS1, WIPI1, WLS, WNK4, WNT5A, WNT5B, XYLT2, YKT6, YPEL2, ZDHHC24, ZDHHC9, ZFP36, ZFYVE28, ZHX3, ZNF106, ZNF219, ZNF385A, ZNF622, ZNF668, ZNF880, ZNHIT1
